GO term: zinc export across plasma membrane
Species: Sus scrofa
Database: Gene Ontology annotations
Description: The directed movement of zinc ions from a cell, into the extracellular region.
Identifier: GO:0140882
Synonyms: zinc ion export from cell
Parent terms: is a zinc ion transmembrane transport; is a export across plasma membrane
Aspect: biological process
Evidence codes: IEA electronic annotation

Genes annotated directly (1):
- TMEM163 (transmembrane protein 163): involved in, IEA
